# feeding inefficient

Organism: Caenorhabditis elegans
Source: WormBase phenotype annotations

Animals are unable to ingest nutrients at a rate similar to control animals.

Genes whose perturbation gives this phenotype (6):
- C08F8.10 (ncRNA): (allele) WBPaper00039839
- ceh-22 (Homeobox domain-containing protein;Homeobox protein ceh-22): (allele) WB:WBVar00051627
- ceh-28 (Homeobox protein ceh-28): (allele) WB:WBVar00250265
- cgt-3 (Ceramide glucosyltransferase 3): (RNAi) WBPaper00032934
- K03A11.8 (ncRNA): (allele) WB:WBVar00250265
- nhr-67 (Nuclear hormone receptor family member nhr-67): (allele) WBPaper00039839

Further genes annotated to more specific terms (8):
- abu-15 (Activated in Blocked Unfolded protein response)
- abu-6 (Activated in Blocked Unfolded protein response)
- abu-7 (Activated in Blocked Unfolded protein response)
- abu-8 (Activated in Blocked Unfolded protein response)
- eat-17 (Rab GTPase-activating protein eat-17)
- eya-1 (Protein phosphatase eya-1)
- hlh-6 (Helix-loop-helix protein 6)
- tam-1 (RING-type domain-containing protein)

Identifier: WBPhenotype:0000778
Parent terms: is a feeding behavior variant
Child terms with annotated genes: stuffed pharynx (9)
